geleophysic dysplasia 1
Xenopus laevis, Alliance of Genome Resources disease annotations

A geleophysic dysplasia that has material basis in homozygous or compound heterozygous mutation in the ADAMTSL2 gene on chromosome 9q34.2.

Identifier: DOID:0111725
Synonyms: ADAMTSL2-RELATED CONDITION; GPHYSD1; Musladin-Lueke syndrome
Parent terms: is a autosomal recessive disease; is a geleophysic dysplasia
Evidence codes: IEA electronic annotation

Associated genes (2):
- adamtsl2.L (ADAMTS like 2 L homeolog): implicated via orthology, IEA based on ADAMTSL2 (Hsa)
- adamtsl2.S (ADAMTS like 2 S homeolog): implicated via orthology, IEA based on ADAMTSL2 (Hsa)
